# positive regulation of miRNA metabolic process

Organism: Homo sapiens
Source: Gene Ontology annotations
Aspect: biological process
Evidence codes: IDA direct assay; IMP mutant phenotype

Any process that activates or increases the frequency, rate or extent of miRNA metabolic process.

Genes annotated directly (3):
- HRAS (HRas proto-oncogene, GTPase): involved in, IDA PMID:23027131
- NFKB1 (nuclear factor kappa B subunit 1): involved in, IMP (part of cellular response to nicotine; occurs in aortic smooth muscle cell; part of cellular response to interleukin-6; occurs in aortic smooth muscle cell; part of cellular response to angiotensin) PMID:22357537
- RELA (RELA proto-oncogene, NF-kB subunit): involved in, IMP (part of cellular response to nicotine; occurs in aortic smooth muscle cell; part of cellular response to interleukin-6; occurs in aortic smooth muscle cell; part of cellular response to angiotensin) PMID:22357537

Further genes annotated to more specific terms (68):
- AGT (angiotensinogen)
- APLN (apelin)
- AR (androgen receptor)
- ATOH8 (atonal bHLH transcription factor 8)
- BMP2 (bone morphogenetic protein 2)
- BMPR1A (bone morphogenetic protein receptor type 1A)
- DNM3OS (DNM3 opposite strand/antisense RNA)
- EGFR (epidermal growth factor receptor)
- EGR1 (early growth response 1)
- ETS1 (ETS proto-oncogene 1, transcription factor)
- FGF2 (fibroblast growth factor 2)
- FOS (Fos proto-oncogene, AP-1 transcription factor subunit)
- FOSL1 (FOS like 1, AP-1 transcription factor subunit)
- FOXA1 (forkhead box A1)
- FOXO3 (forkhead box O3)
- GAS5 (growth arrest specific 5)
- GATA2 (GATA binding protein 2)
- GATA3 (GATA binding protein 3)
- GATA4 (GATA binding protein 4)
- GNL3 (G protein nucleolar 3)
- HIF1A (hypoxia inducible factor 1 subunit alpha)
- HOTTIP (HOXA distal transcript antisense RNA)
- IL10 (interleukin 10)
- IL6 (interleukin 6)
- JUN (Jun proto-oncogene, AP-1 transcription factor subunit)
- KCNQ1OT1 (KCNQ1 opposite strand/antisense transcript 1)
- KLF4 (KLF transcription factor 4)
- LIN28B (lin-28 RNA binding posttranscriptional regulator B)
- MALAT1 (metastasis associated lung adenocarcinoma transcript 1)
- MRTFA (myocardin related transcription factor A)
- MRTFB (myocardin related transcription factor B)
- MYB (MYB proto-oncogene, transcription factor)
- MYC (MYC proto-oncogene, bHLH transcription factor)
- MYCN (MYCN proto-oncogene, bHLH transcription factor)
- MYOCD (myocardin)
- NEAT1 (nuclear paraspeckle assembly transcript 1)
- NGFR (nerve growth factor receptor)
- NOTCH2 (notch receptor 2)
- NOTCH3 (notch receptor 3)
- NR3C1 (nuclear receptor subfamily 3 group C member 1)
- PAX6 (paired box 6)
- PDGFB (platelet derived growth factor subunit B)
- PNPT1 (polyribonucleotide nucleotidyltransferase 1)
- POU2F1 (POU class 2 homeobox 1)
- PPARG (peroxisome proliferator activated receptor gamma)
- PRAL (p53 regulation associated lncRNA)
- PRL (prolactin)
- PVT1 (Pvt1 oncogene)
- SMAD1 (SMAD family member 1)
- SMAD3 (SMAD family member 3)
- SMAD4 (SMAD family member 4)
- SMAD6 (SMAD family member 6)
- SMARCA4 (SWI/SNF related BAF chromatin remodeling complex subunit ATPase 4)
- SPI1 (Spi-1 proto-oncogene)
- SREBF1 (sterol regulatory element binding transcription factor 1)
- SREBF2 (sterol regulatory element binding transcription factor 2)
- SRF (serum response factor)
- STAT3 (signal transducer and activator of transcription 3)
- TEAD1 (TEA domain transcription factor 1)
- TERT (telomerase reverse transcriptase)
- TGFB1 (transforming growth factor beta 1)
- TGFB2 (transforming growth factor beta 2)
- TNF (tumor necrosis factor)
- TP53 (tumor protein p53)
- WT1 (WT1 transcription factor)
- XIST (X inactive specific transcript)
- ZC3H12A (zinc finger CCCH-type containing 12A)
- ZSWIM8 (zinc finger SWIM-type containing 8)

Identifier: GO:2000630
Synonyms: positive regulation of microRNA metabolic process
Parent terms: is a positive regulation of RNA metabolic process; is a regulation of miRNA metabolic process
Regulates: positively regulates miRNA metabolic process
Child terms with annotated genes: positive regulation of miRNA transcription (56); positive regulation of miRNA catabolic process (13)
